oncogene-induced cell senescence
Sus scrofa, Gene Ontology annotations

A cellular senescence process associated with the dismantling of a cell as a response to oncogenic stress, such as the activation of the Ras oncogenic family.

Identifier: GO:0090402
Synonyms: OIS
Parent terms: is a cellular senescence
Aspect: biological process
Evidence codes: IEA electronic annotation

Genes annotated directly (2):
- HMGA2 (high mobility group AT-hook 2): involved in, IEA
- PML (PML nuclear body scaffold): involved in, IEA
